Organism: Mus musculus
Source: Gene Ontology annotations
Aspect: molecular function
Evidence codes: IBA biological aspect of ancestor; IDA direct assay; IEA electronic annotation; ISO sequence orthology; ISS sequence or structural similarity

Genes annotated directly (2):
- Slc6a14 (solute carrier family 6 (neurotransmitter transporter), member 14): enables, ISS; IBA; ISO
- Slc6a6 (solute carrier family 6 (neurotransmitter transporter, taurine), member 6): enables, IDA PMID:9375654; IEA; ISO

GO term: beta-alanine transmembrane transporter activity
Enables the transfer of beta-alanine from one side of a membrane to the other. Beta-alanine is 3-aminopropanoic acid.
Identifier: GO:0001761
Parent terms: is a neutral L-amino acid transmembrane transporter activity; is a carboxylic acid transmembrane transporter activity
